Gene list: SNU-449
Species: Homo sapiens
Database: Enrichr library DepMap CRISPR GeneDependency CellLines 2023
Set type: genes whose CRISPR knockout reduces the fitness of a cancer cell line
Resource: https://depmap.org/

Genes (296):
TMEM127, EEFSEC, MZF1, OR6C6, COA5, BOLA3, OR7G2, ILK, CPD, RNF40, PAK2, SRRM2, PIK3CB, INTS15, EGLN2, ZNF486, WASF2, PRDM10, SGCE, SOX15, AHCYL1, PTTG1, INTS14, REV3L, ARF3,
EIF4H, TRIP4, CDK5RAP3, PKN2, COX6B1, AKTIP, GIGYF2, NAA38, XRCC2, FLII, RNF25, PDCD6IP, SH3BP5L, ARID1B, MZT2A, MIOS, IGLON5, MAPKAP1, FAF2, CCDC93, COG2, EXOC7, TUBD1, EIF4E2, CRK,
ATXN10, SHLD2, CTDNEP1, SMS, ZC3H13, C9orf78, TLN1, UBE3D, CPAMD8, FASTKD5, STUB1, COG4, NSRP1, CROCC, POT1, CDC25B, CTC1, RTTN, ZFP36L1, LRRC37B, UNC45A, MED10, UCHL5, AP3S1, COG6,
GNB1, PIK3CA, L3MBTL1, TMEM165, ITGB5, VPS29, DUXA, JMJD6, SLC25A5, ICE2, COX18, ATP23, UBIAD1, NDUFS1, VTI1B, VPS54, NDUFS7, GOLGA6D, EAF1, DDX1, ARHGEF7, CMIP, MARCHF9, ATP5MC1, PI4KB,
KIAA1143, MEAF6, KATNB1, SPTLC2, STRN3, WASHC2C, NDUFA6, BRK1, HSF1, ZNF91, TP53BP2, RAC3, MRPL42, TEN1, FDX1, ZRANB2, NSMCE2, XAGE3, DMRTA2, TACC3, STK40, NR2C2AP, MRPL14, PDS5A, WNT1,
COG7, ARHGAP11A, COP1, OST4, H2AC7, AMY2A, PARD6B, SSX5, RHOA, HNRNPA1, REXO2, ADAT3, ASPM, PPP1CC, ABHD11, ZNF468, PRAMEF18, AKR1B15, ELMO2, CIT, ACSL3, SSBP1, RABL2A, MGA, NDE1,
WDR73, BMPR1A, DDA1, TSC22D2, ARMCX6, VPS4A, KLF16, PPP6R3, MT1HL1, PPL, MEN1, SLMAP, NAF1, HIGD2A, NUP58, LENG1, EP300, FKBP1A, H2AC25, MRPS15, TNPO1, DIAPH3, PCDHB7, HBS1L, CA5A,
WWTR1, GOLGA6L6, EDC4, SRSF9, HAPLN2, AQP7, MED7, CEP55, GMNN, PTH2, SLC39A10, NXT1, UBA6, HNRNPA3, LIAS, TRAPPC13, COXFA4, EEF1AKMT3, SLC4A7, ADH5, EXOC2, YEATS2, H2BC26, LUC7L2, SUGP2,
SHC1, PDCL, UBA5, LIX1, CERS2, KPNA2, SCYL1, UNC50, SMIM3, ADRM1, NDUFS2, EIF5B, DET1, RIC8A, ACACA, ASCC3, NISCH, SPAG5, H3-3B, RGPD4, LCN10, TBC1D16, CRYGD, KMT5B, GOLGA8N,
CERT1, MEIOC, ATP7A, MRPL9, LENG8, BRAT1, ZNF273, EIF3L, SPTSSA, C18ORF21, SYNCRIP, IST1, PDCL3, OR4N2, TUFM, TMEM167A, RBM10, ISCA1, LTF, CIMAP3, RPS6KB1, NDUFA13, MRPL54, VEZT, TPRKB,
PTK2, INTS13, NCKAP1, SLC2A1, TSEN34, HNF1B, YAP1, TMSB10, MARK2, GET4, NDUFV1, COG5, SLC25A10, NWD1, RAB10, IFITM2, NFRKB, EXOC8, LST1, RTRAF, UBE2Z, SPATA31A7, NFATC2IP, GCSH, ITGAV,
STRIP1, GOLGA6B, TEAD3, EPOP, CWC25, SETD2, KIF14, SIKE1, NPTX1, RAPGEF1, ZNF593, FERMT2, NDUFB8, ATP5MC2, CNOT7, DNAJA1, CSK, XKR8, RRP36, KIFBP, GET1
